Set: alas1
Species: Homo sapiens
Database: Harmonizome dataset GeneRIF Biological Term Annotations
Description: 5'-aminolevulinate synthase 1. This gene encodes the mitochondrial enzyme which is catalyzes the rate-limiting step in heme (iron-protoporphyrin) biosynthesis. The enzyme encoded by this gene is the housekeeping enzyme; a separate gene encodes a form of the enzyme that is specific for erythroid tissue. The level of the mature encoded protein is regulated by heme: high levels of heme down-regulate the mature enzyme in mitochondria while low heme levels up-regulate. A pseudogene of this gene is located on chromosome 12. Alternative splicing results in multiple transcript variants encoding different isoforms. [provided by RefSeq, Jan 2015] (NCBI Entrez Gene Database, 211)
Set type: biological term
Association: gene-biological term associations from literature-supported statements describing functions of genes
Measurement: association by literature curation

Genes (2):
ALAS1, HPRT1
